# Thin metatarsal cortices

Organism: Homo sapiens
Source: Human Phenotype Ontology gene annotations

Genes with this phenotype in their diseases (1):
- MMP2 (matrix metallopeptidase 2): multicentric osteolysis, nodulosis, and arthropathy (OMIM:259600, 1/1)

Identifier: HP:0008078
Parent terms: is a Abnormal metatarsal morphology
